cortical microtubule plus-end (GO:1903754)
Mus musculus, miEAA, GO Annotations indirect mature

microRNAs (9):
- mmu-miR-223-3p
- mmu-miR-30e-5p
- mmu-miR-329-3p
- mmu-miR-340-5p
- mmu-miR-362-3p
- mmu-miR-369-3p
- mmu-miR-374c-5p
- mmu-miR-466f-3p
- mmu-miR-466i-3p
